Organism: Rattus norvegicus
Source: miEAA, GO Annotations indirect mature

microRNAs (1):
rno-miR-130b-3p

microRNA set: K48-linked deubiquitinase activity (GO:1990380)
